Organism: Homo sapiens
Source: miEAA, miRTarBase mature

microRNAs (29):
- hsa-miR-1252-3p
- hsa-miR-126-5p
- hsa-miR-15a-5p
- hsa-miR-15b-5p
- hsa-miR-16-5p
- hsa-miR-195-5p
- hsa-miR-30a-5p
- hsa-miR-30b-5p
- hsa-miR-30c-5p
- hsa-miR-30d-5p
- hsa-miR-30e-5p
- hsa-miR-342-3p
- hsa-miR-361-5p
- hsa-miR-3646
- hsa-miR-374a-3p
- hsa-miR-374b-3p
- hsa-miR-424-5p
- hsa-miR-4477a
- hsa-miR-4524a-5p
- hsa-miR-4524b-5p
- hsa-miR-497-5p
- hsa-miR-499a-3p
- hsa-miR-499b-3p
- hsa-miR-503-5p
- hsa-miR-5094
- hsa-miR-545-5p
- hsa-miR-646
- hsa-miR-6838-5p
- hsa-miR-944

microRNA set: NAPG
